Transcription factor: RAG1 (recombination activating 1)
Organism: Homo sapiens
Source: TFLink, small- and large-scale evidence

Targets (1029):
AAMDC, ABCA1, ABCB9, ABCC5, ABCD3, ABHD10, ABHD16A, ABHD18, ABI1, ABLIM1, ACAD10, ACAD11, ACOT13, ACSL3, ACTB, ACTL6A, ADA, ADA2, ADAM10, ADAP2, ADD3, ADIPOR1, ADORA2A, ADPGK, AGFG1,
AGGF1, AIMP1, AK3, AKAP9, AKIRIN2, AKNA, ALG2, ALG3, ANAPC5, ANKRD13C-DT, ANKRD24, ANKRD44, ANKRD46, ANO6, ANO8, ANXA2R, AP1S2, AP3S1, API5, APPBP2, APTX, ARAP2, ARF1, ARHGAP26, ARHGDIB,
ARHGEF37, ARID1A, ARID1B, ARID2, ARID3A, ARIH1, ARK2N, ARL4C, ARL5B, ARL6IP1, ARL6IP4, ARL8B, ARMC8, ARPC3, ARPP21, ARRDC2, ASB3, ASB6, ASTE1, ATF1, ATG12, ATOSA, ATP23, ATP2B1, ATP5F1C,
ATP5IF1, ATP5MC2, ATP6V1B2, ATR, ATRIP, ATRN, AUNIP, B2M, BBIP1, BBX, BCL11A, BCL11B, BCL2L1, BCOR, BIRC2, BLOC1S6, BMAL1, BMI1, BOD1L1, BOLA1, BORCS5, BRAP, BRD1, BRD2, BRD4,
BRF2, BRWD1, BUD13, C11orf24, C11orf68, C17orf75, C21orf91, C2CD5, C4orf33, C6orf120, C6orf62, CARINH, CARMIL2, CASP3, CASP7, CASP8, CBLL1, CBLN3, CBX3, CBX4, CCDC117, CCDC77, CCDC88A, CCNE2, CCNG2,
CCNL1, CCT6B, CD1B, CD1C, CD1E, CD2, CD247, CD38, CD3D, CD3G, CD4, CD8A, CD99, CDC42, CDC42SE1, CDC50A, CDC5L, CDIPT, CDK13, CDKN2C, CDR2, CEP70, CERT1, CFAP298, CFAP298-TCP10L,
CFLAR, CHAMP1, CHD2, CHI3L2, CHMP3, CHRNA3, CHTOP, CINP, CITED2, CLEC16A, CLEC2B, CLK1, CLTC, CMTR1, CNIH1, CNOT4, CNOT6L, CNOT8, CNPY4, COA1, COA5, COPS5, COPS7B, COX16, COX19,
COXFA4, CREBL2, CREM, CRLS1, CRYZ, CSNK1A1, CSNK1G3, CSNK2A2, CSPP1, CSTF2T, CTDP1, CUL3, CUL4A, CUL5, CWC25, CWC27, CWF19L1, CXCR4, CYB561D1, CYB5B, CYP4V2, CYP51A1, CYREN, DAP3, DAPK1,
DCAF16, DCUN1D1, DDHD2, DDIT4, DDX17, DDX31, DDX46, DDX55, DEFA6, DGKA, DHX30, DIDO1, DIPK2A, DIS3L2, DLST, DNAAF19, DNAJA1, DNAJB1, DNAJB11, DNAJB14, DNAJB6, DNAJC11, DNAJC2, DNAJC25, DNAJC25-GNG10,
DNAJC27, DNM2, DNMT3A, DNPH1, DNTT, DPP4, DPY30, DR1, DRAP1, DRG1, DRG2, DTWD1, DUS2, DUSP12, DUSP2, DYNLT2, DYRK1A, EAPP, ECE2, EDEM1, EDEM3, EEF1A1, EEF1AKMT2, EEF1AKMT4, EEF1AKMT4-ECE2,
EEIG1, EFCAB7, EFTUD2, EHD1, EIF2A, EIF2B1, EIF2B4, EIF2D, EIF4A2, EIF4G2, ELF1, ELK3, ENPP3, EPB41, EPHB6, EPRS1, ERBIN, ERCC5, ERLEC1, ERMARD, ETS1, EXOC2, EZH2, EZR, FAF1,
FAM168A, FAM187A, FAM227A, FAM227B, FAM229B, FANCG, FBXO11, FBXO24, FBXO30, FBXO4, FBXW7, FHIP2A, FHL2, FIP1L1, FIRRM, FITM2, FLI1, FLNB, FMNL1, FOXO3, FRA10AC1, G2E3, G6PD, GABPB1, GABPB2,
GADD45A, GADD45B, GALK2, GALT, GARS1, GATA3, GBF1, GCA, GCLM, GET1, GFI1, GGA3, GGPS1, GID8, GIT2, GLS, GLUL, GNAQ, GNB2, GOLGA7, GOSR2, GPBP1, GPCPD1, GPLD1, GRAMD1B,
GRAP2, GRSF1, GSK3B, GTF2E2, GTF2H3, GTPBP3, GUF1, GUK1, GVQW3, H1-10, H1-2, H1-4, H2AC11, H2AC21, H2AC4, H2AC6, H2AC7, H2BC11, H2BC17, H2BC3, H2BC4, H2BC5, H2BC9, H3-3A, H3C1,
H4C1, HADHB, HAUS2, HAVCR2, HDAC7, HDGF, HEBP2, HECA, HECTD1, HERC3, HEXIM2, HINFP, HINT3, HIPK1, HIPK3, HIRA, HIVEP2, HMGB1, HMGB2, HNRNPA2B1, HNRNPH1, HNRNPU, HRK, HSD17B11, HSPA8,
IDE, IDH1, IFI16, IFIH1, IFT57, IFTAP, IKBKB, IKZF1, IL17RE, IL20RB, IL6ST, ING2, INKA1, INTS15, INTS2, INTS6, INTS8, IPO11, IRAG2, ITGA4, ITGAV, ITGB3BP, ITK, ITM2C, ITPR1,
ITPR2, ITPRID2, IVNS1ABP, IZUMO4, JMJD1C, JUND, KANSL1, KANSL2, KAT14, KAT6B, KCMF1, KDELR2, KDM5A, KDM5B, KHNYN, KIAA0753, KIAA0825, KIF2A, KIN, KLC2, KLHL24, KLHL27, KLHL28, KLHL42, KLHL6,
KLHL7, KMT2E, KMT5B, KRAS, KRR1, KYAT1, LAIR1, LAMP1, LAMTOR5, LARP1, LAT, LEF1, LMAN2, LRCH4, LRP12, LRP3, LRR1, LRRC34, LRRC41, LRRC57, LRRC8A, LRRC8D, LRRFIP2, LSM11, MAD2L1BP,
MAML1, MANEA, MAP2K2, MAPK14, MAPK1IP1L, MAPKAPK3, MARK3, MBNL1, MBTPS2, MCCC1, MCFD2, MCM9, MCMBP, MCPH1, MCUB, MDM2, MED17, MED23, MED7, MEF2A, MEMO1, METAP1, METAP2, METTL18, METTL21A,
METTL2B, MFSD11, MFSD8, MGAT4A, MIGA1, MINDY2, MISO1, MITD1, MKLN1, MKRN1, MKRN2, MMADHC, MOB1B, MOB3A, MOB4, MPHOSPH9, MPLKIP, MPPE1, MRPL1, MRPL13, MRPL16, MRPL24, MRPL30, MRPL38, MRPL40,
MRPL44, MRPL9, MRPS18B, MRPS2, MRPS24, MRPS27, MRPS31, MRPS35, MRPS7, MSL1, MSL2, MT-ND1, MT-ND4, MT-ND4L, MTBP, MTCH1, MTCL2, MTERF4, MTHFS, MTMR4, MTRFR, MX1, MXD1, MXI1, MYCBP2,
MYD88, MYL12A, MZB1, N4BP2, N4BP2L2, NCAPG, NCOA1, NDUFA10, NDUFA3, NDUFAF1, NDUFAF4, NDUFC1, NDUFS7, NDUFV3, NECAP1, NECAP2, NEIL1, NEK11, NEMF, NFATC3, NFE2L2, NFKBIA, NHLRC3, NIPBL, NIPSNAP2,
NLRX1, NMT2, NOL4L, NONO, NPHP3, NPLOC4, NR3C1, NRIP1, NSD3, NSL1, NSUN6, NT5C, NUBPL, NUDCD3, NUDT4, NUDT4B, NUF2, NUP50, NUP54, NUP58, NXF1, OARD1, OAZ3, OGA, OGFOD2,
OR10T2, OSBPL5, OSCAR, OTUD1, PARL, PARP12, PARP8, PATL2, PBLD, PCBP2, PCDH9, PCID2, PCLAF, PDE6D, PDE7A, PDHX, PDIA5, PDS5B, PDSS1, PELI1, PELI2, PET117, PEX6, PHF21A, PHIP,
PHYH, PICALM, PIERCE1, PIEZO1, PIGN, PIK3CB, PIK3IP1, PIK3R1, PIP4K2A, PIP4P2, PJA2, PLAGL2, PLEKHF2, PLEKHG1, PLEKHM2, PNRC1, PNRC2, POC1B, POC1B-GALNT4, POFUT1, POLK, POLM, POLR2A, POMP, POR,
PPP1R10, PPP1R35, PPP1R9B, PPP4C, PRIMPOL, PRKACB, PROSER1, PRXL2A, PSEN1, PSMA1, PSMC2, PSMD12, PSMD6, PSMD9, PSMF1, PSPH, PTAR1, PTBP3, PTCD2, PTK2B, PTK7, PTPN2, PTPN4, PTPRA, PTPRK,
PUM1, PURA, RAB2A, RAB40C, RAB6A, RABEP2, RAC1, RAC2, RAD23A, RAD52, RAF1, RAG1, RANBP9, RASA1, RASD1, RASSF5, RB1CC1, RBBP6, RBM25, RBM39, RBM5, RBMX, RCE1, RELCH, REPS1,
RERE, RESF1, REXO4, RFTN1, RGS10, RGS5, RHBDD1, RHOF, RHOH, RIMKLB, RINT1, RNF126, RNF141, RNF144B, RNF149, RNF168, RNF19A, RNF216, RNF34, RNF38, RNF6, ROBO1, ROCK1, RORC, RPL22L1,
RPL28, RPL36, RPL38, RPL41, RPS12, RPS15A, RPS29, RPTOR, RSAD1, RSF1, RSU1, RUVBL1, RWDD1, S100PBP, SAMD8, SAR1B, SARAF, SARS1, SATB1, SCAF8, SCAMP1, SCAMP2, SDE2, SEC23A, SEC23IP,
SEC61B, SECISBP2L, SELENOH, SEMA7A, SEPSECS, SEPTIN9, SERP1, SERTAD2, SETD1B, SF3A3, SGK3, SGPP1, SH3TC1, SHOC2, SIPA1L1, SIRT6, SKP1, SLA, SLAIN1, SLC16A10, SLC25A3, SLC33A1, SLC35A3, SLC35B3, SLC3A2,
SLC46A3, SLC4A4, SLC71A1, SLC75A1, SLFN13, SLFN5, SLTM, SLX9, SMAD1, SMARCD2, SMARCE1, SMC3, SMIM12, SMIM13, SMYD3, SNAPC3, SNRPA1, SNX17, SOS1, SPACA6, SPAST, SPG7, SPMIP4, SPNS1, SPRY1,
SQOR, SRD5A3, SREK1IP1, SRI, SRP9, SRSF2, SRSF3, SSBP2, SSBP3, ST20, ST3GAL6, ST8SIA4, STAG1, STAM, STK17B, STK36, STOML2, STX16, STX16-NPEPL1, STX18, STYX, SUGCT, SUGT1, SUMO2, SUZ12,
TAB2, TAF13, TAF1B, TAF1D, TAF6, TAMM41, TATDN3, TBC1D10C, TBC1D19, TBCCD1, TBCK, TBL1XR1, TBL3, TCF12, TDP2, TECPR2, TECR, TEDC1, TEFM, TGS1, THAP12, THAP2, THEMIS, TIPRL, TLE4,
TLE5, TM2D3, TMBIM4, TMEM101, TMEM167B, TMEM179B, TMEM222, TMEM35B, TMEM39A, TMEM41A, TMEM41B, TMEM68, TMSB4X, TNFAIP3, TNPO1, TNPO3, TOB2, TOGARAM1, TOP2B, TRA2A, TRA2B, TRAC, TRAF3IP3, TRAF6, TRAJ10,
TRAJ11, TRAJ12, TRAJ13, TRAJ17, TRAJ18, TRAJ19, TRAJ20, TRAJ22, TRAJ23, TRAJ24, TRAJ25, TRAJ26, TRAJ27, TRAJ28, TRAJ29, TRAJ30, TRAJ31, TRAJ32, TRAJ33, TRAJ34, TRAJ35, TRAJ38, TRAJ39, TRAJ4, TRAJ41,
TRAJ42, TRAJ43, TRAJ44, TRAJ45, TRAJ46, TRAJ47, TRAJ48, TRAJ49, TRAJ52, TRAJ53, TRAJ54, TRAJ56, TRAJ59, TRAJ6, TRAJ61, TRAJ7, TRAJ9, TRANK1, TRAPPC10, TRAT1, TRAV13-1, TRAV18, TRAV29DV5, TRAV30, TRAV40,
TRAV8-3, TRAV8-6, TRBJ1-1, TRBJ1-2, TRBJ1-5, TRBJ1-6, TRBJ2-1, TRBJ2-2, TRBJ2-2P, TRBJ2-4, TRBJ2-5, TRBJ2-6, TRBJ2-7, TRDJ1, TREX1, TRIB2, TRIM11, TRIM25, TRIM33, TRIM52, TRIM8, TRIP4, TRIR, TRMT61B, TRNAU1AP,
TSC22D3, TSC22D4, TSFM, TSLIG3B, TSPAN10, TSPAN5, TSPYL2, TTC7A, TTPAL, TUBA1A, TUBE1, TUT7, TWF1, TXNDC15, TXNDC17, TXNL1, TYW3, TZMP1, UBA5, UBC, UBE2D3, UBE2E3, UBE2G1, UBE2J1, UBE2L6,
UBQLN1, UBR5, UBTF, UBXN11, UBXN2A, UCP2, ULK4, UNC50, UQCC2, UQCRC2, UQCRH, USP3, USP30, USP48, USP7, USP8, UTP3, VAPA, VARS1, VASP, VGLL4, VHL, VPS33A, VPS36, VPS4A,
VPS51, VTA1, VWA8, WASHC2C, WBP4, WDR27, WDR33, WDR59, XBP1, XRN1, XTBD1, XYLT2, YARS1, YTHDF2, YY1AP1, ZBED5, ZBTB11, ZBTB26, ZBTB34, ZBTB35, ZBTB4, ZC3H4, ZC3H7B, ZC3HAV1, ZDHHC15,
ZDHHC7, ZFAND5, ZFC3H1, ZFP36, ZKSCAN3, ZKSCAN8, ZMYM3, ZMYM5, ZNF143, ZNF207, ZNF280D, ZNF394, ZNF398, ZNF410, ZNF425, ZNF431, ZNF440, ZNF490, ZNF592, ZNF706, ZNF710, ZNF770, ZNF786, ZNF791, ZNF827,
ZNF846, ZNRF1, ZNRF2, ZXDC
